# eating disorder

Organism: Saccharomyces cerevisiae S288C
Source: Alliance of Genome Resources disease annotations
Evidence codes: IEA electronic annotation

A disease of mental health that is characterized by abnormal eating habits that may involve either insufficient or excessive food intake to the detriment of an individual's physical and emotional health.

Associated genes (1):
- HDA1 (histone deacetylase HDA1): implicated via orthology, IEA based on HDAC4 (Hsa)

Identifier: DOID:8670
Synonyms: appetite disorder; appetite disorders; Eating Disorders; Feeding and Eating Disorders; feeding disorder; feeding disorders
Parent terms: is a disease of mental health
